ABRAXAS1 (Homo sapiens): relations recorded in curated interaction databases

ABRAXAS1 interacts with AKT1 (BioGRID) [PMID 34941261]; ALDH6A1 (IntAct/BioGRID) [PMID 28514442, 33961781]; BABAM1 (IntAct/BioGRID) [PMID 19261746, 19261748, 19261749, 19615732, 20656689, 21282113 and 7 more]; BABAM2 (IntAct/BioGRID) [PMID 19261746, 19261748, 19261749, 19615732, 20656689, 21282113 and 1 more]; BARD1 (BioGRID) [PMID 19261748, 19261749, 25252691]; BLOC1S6 (BioGRID) [PMID 33961781]; BORCS6 (BioGRID) [PMID 34079125]; BRCA1 (IntAct/DIP/BioGRID/HPRD) [PMID 17525340, 17643121, 17643122, 19261746, 19261748, 19261749 and 11 more]; BRCC3 (IntAct/DIP/BioGRID) [PMID 18077395, 19261746, 19261748, 19261749, 19615732, 20656689 and 5 more]; BRIP1 (IntAct) [PMID 17525340]; CFTR (IntAct) [PMID 35156780, 36012204]; CUL3 (BioGRID) [PMID 35563538]; DYRK1A (BioGRID) [PMID 31024071]; ESR2 (BioGRID) [PMID 29509190]; FANCG (BioGRID) [PMID 25132264]; H3-3A (BioGRID) [PMID 36089195]; H3-3B (BioGRID) [PMID 36089195]; H4C1 (BioGRID) [PMID 30804502]; H4C11 (BioGRID) [PMID 30804502]; H4C12 (BioGRID) [PMID 30804502]; H4C13 (BioGRID) [PMID 30804502]; H4C14 (BioGRID) [PMID 30804502]; H4C15 (BioGRID) [PMID 30804502]; H4C16 (BioGRID) [PMID 30804502]; H4C2 (BioGRID) [PMID 30804502].
ABRAXAS1 interacts with H4C3 (BioGRID) [PMID 30804502]; H4C4 (BioGRID) [PMID 30804502]; H4C5 (BioGRID) [PMID 30804502]; H4C6 (BioGRID) [PMID 30804502]; H4C8 (BioGRID) [PMID 30804502]; H4C9 (BioGRID) [PMID 30804502]; HSPA4 (BioGRID) [PMID 19261749]; LAMC1 (IntAct/BioGRID) [PMID 26186194, 28514442, 33961781]; MANF (IntAct/BioGRID) [PMID 30021884]; MDC1 (IntAct/BioGRID) [PMID 22990118, 29656893]; OGT (BioGRID) [PMID 32994395]; PARP1 (BioGRID) [PMID 25252691]; PAXIP1 (BioGRID) [PMID 22990118]; PPP1CC (BioGRID) [PMID 30344098]; PSMC5 (IntAct/BioGRID) [PMID 28514442, 33961781]; RABGGTB (IntAct/BioGRID) [PMID 26186194, 28514442, 33961781]; RAD51 (IntAct) [PMID 17525340]; RBBP8 (IntAct) [PMID 17525340]; SUMO2 (BioGRID) [PMID 22689573, 23211528]; TEKT4 (IntAct/BioGRID) [PMID 26186194, 28514442, 33961781]; TP53BP1 (IntAct/BioGRID) [PMID 29656893]; UBC (BioGRID) [PMID 16196087, 19261749, 28190767, 35938958]; UIMC1 (IntAct/DIP/BioGRID/HPRD) [PMID 17525340, 17643121, 17643122, 18077395, 19015238, 19261746 and 13 more]; WTAP (IntAct/BioGRID) [PMID 26186194, 28514442, 33961781]; ZMYM3 (BioGRID) [PMID 28242625].
ABRAXAS1 interacts with ZRANB1 (BioGRID) [PMID 35944360].
ABRAXAS1 is in a complex with BARD1 (CORUM) [PMID 17525340]; BRCA1 (CORUM) [PMID 17525340]; UIMC1 (CORUM) [PMID 17525340].